positive regulation of lipoprotein transport
Macaca mulatta, Gene Ontology annotations

Any process that activates or increases the rate or extent of lipoprotein transport.

Identifier: GO:0140077
Parent terms: is a positive regulation of protein transport; is a regulation of lipoprotein transport
Regulates: positively regulates lipoprotein transport
Aspect: biological process
Evidence codes: IEA electronic annotation

Genes annotated directly: involved in, IEA (4):
- APOE (apolipoprotein E)
- PGRMC1 (progesterone receptor membrane component 1)
- RXRA (retinoid X receptor alpha)
- TMEM97 (transmembrane protein 97)
